GO term: xenobiotic transmembrane transport
Species: Macaca mulatta
Database: Gene Ontology annotations
Description: The process in which a xenobiotic, a compound foreign to the organism exposed to it, is transported across a membrane. It may be synthesized by another organism (like ampicilin) or it can be a synthetic chemical.
Identifier: GO:0006855
Synonyms: drug membrane transport
Parent terms: is a xenobiotic transport; is a transmembrane transport
Aspect: biological process
Evidence codes: IEA electronic annotation

Genes annotated directly: involved in, IEA (10):
- ABCC2 (ATP binding cassette subfamily C member 2)
- ABCC3 (ATP binding cassette subfamily C member 3)
- ATRAID (all-trans retinoic acid induced differentiation factor)
- ABCB11 (ATP binding cassette subfamily B member 11)
- ABCA3 (ATP binding cassette subfamily A member 3)
- ABCA8 (ATP binding cassette subfamily A member 8)
- ATP8B1 (ATPase phospholipid transporting 8B1)
- SLC37A3 (solute carrier family 37 member 3)
- SLC47A1 (solute carrier family 47 member 1)
- CDC50A (cell division cycle 50 P4-ATPase accessory subunit A)
